# acyl-CoA metabolic process

Organism: Danio rerio
Source: Gene Ontology annotations
Aspect: biological process
Evidence codes: IBA biological aspect of ancestor; IEA electronic annotation

The chemical reactions and pathways involving acyl-CoA, any derivative of coenzyme A in which the sulfhydryl group is in thiolester linkage with an acyl group.

Genes annotated directly: involved in, IEA (4):
- aclya (ATP citrate lyase a)
- acot16 (acyl-CoA thioesterase 16)
- aclyb (ATP citrate lyase b)
- acot23 (acyl-CoA thioesterase 23)

Genes annotated directly: involved in, IEA; IBA (5):
acot22, acot21, acot17, acot20, acot18

Genes annotated directly: involved in, IBA (4):
- acot9.1 (acyl-CoA thioesterase 9, tandem duplicate 1)
- acot7 (acyl-CoA thioesterase 7)
- acot11b (acyl-CoA thioesterase 11b)
- acot11a (acyl-CoA thioesterase 11a)

Further genes annotated to more specific terms (18):
- acaca (acetyl-CoA carboxylase alpha)
- acacb (acetyl-CoA carboxylase beta)
- acsl3a (acyl-CoA synthetase long chain family member 3a)
- acsl5 (acyl-CoA synthetase long chain family member 5)
- acss1 (acyl-CoA synthetase short chain family member 1)
- acss2 (acyl-CoA synthetase short chain family member 2)
- acss2l (acyl-CoA synthetase short chain family member 2 like)
- elovl1b (ELOVL fatty acid elongase 1b)
- elovl6 (ELOVL fatty acid elongase 6)
- elovl7a (ELOVL fatty acid elongase 7a)
- fitm2 (fat storage inducing transmembrane protein 2)
- hmgcs1 (3-hydroxy-3-methylglutaryl-CoA synthase 1 (soluble))
- mvda (mevalonate (diphospho) decarboxylase a)
- pdha1a (pyruvate dehydrogenase E1 subunit alpha 1a)
- pdha1b (pyruvate dehydrogenase E1 subunit alpha 1b)
- pdhx (pyruvate dehydrogenase complex component X)
- si:dkey-97m3.1 (si:dkey-97m3.1)
- suclg2 (succinate-CoA ligase GDP-forming subunit beta)

Identifier: GO:0006637
Synonyms: acyl-CoA metabolism
Parent terms: is a nucleoside phosphate metabolic process; is a sulfur compound metabolic process; is a purine-containing compound metabolic process
Child terms with annotated genes: acetyl-CoA metabolic process (10); succinyl-CoA metabolic process (1); fatty-acyl-CoA metabolic process (7); acyl-CoA biosynthetic process (14); malonyl-CoA metabolic process (2)
